microRNA set: protein binding (GO:0005515)
Species: Mus musculus
Database: miEAA, GO Annotations indirect mature

microRNAs (812):
mmu-let-7a-5p, mmu-let-7b-5p, mmu-let-7c-5p, mmu-let-7d-5p, mmu-let-7e-5p, mmu-let-7f-5p, mmu-let-7g-5p, mmu-let-7i-5p, mmu-miR-100-5p, mmu-miR-101a-3p, mmu-miR-101b-3p, mmu-miR-101c, mmu-miR-103-3p, mmu-miR-105, mmu-miR-106a-5p, mmu-miR-106b-5p, mmu-miR-107-3p, mmu-miR-10a-3p, mmu-miR-10a-5p, mmu-miR-10b-5p, mmu-miR-1187, mmu-miR-1188-5p, mmu-miR-1191a, mmu-miR-1192, mmu-miR-1193-3p,
mmu-miR-1193-5p, mmu-miR-1194, mmu-miR-1195, mmu-miR-1197-3p, mmu-miR-1198-3p, mmu-miR-1198-5p, mmu-miR-1199-5p, mmu-miR-122-5p, mmu-miR-1224-5p, mmu-miR-124-3p, mmu-miR-124-5p, mmu-miR-1247-5p, mmu-miR-1249-3p, mmu-miR-1251-5p, mmu-miR-1258-5p, mmu-miR-125a-3p, mmu-miR-125a-5p, mmu-miR-125b-1-3p, mmu-miR-125b-2-3p, mmu-miR-125b-5p, mmu-miR-1264-3p, mmu-miR-1264-5p, mmu-miR-126a-3p, mmu-miR-126a-5p, mmu-miR-127-3p,
mmu-miR-127-5p, mmu-miR-128-3p, mmu-miR-129-1-3p, mmu-miR-129-2-3p, mmu-miR-129-5p, mmu-miR-1298-5p, mmu-miR-1306-3p, mmu-miR-1306-5p, mmu-miR-130a-3p, mmu-miR-130b-3p, mmu-miR-132-3p, mmu-miR-133a-3p, mmu-miR-133a-5p, mmu-miR-133b-3p, mmu-miR-134-5p, mmu-miR-135a-2-3p, mmu-miR-135a-5p, mmu-miR-135b-5p, mmu-miR-136-5p, mmu-miR-137-3p, mmu-miR-138-5p, mmu-miR-139-3p, mmu-miR-139-5p, mmu-miR-140-3p, mmu-miR-140-5p,
mmu-miR-141-3p, mmu-miR-141-5p, mmu-miR-142a-3p, mmu-miR-142a-5p, mmu-miR-143-3p, mmu-miR-143-5p, mmu-miR-144-3p, mmu-miR-145a-5p, mmu-miR-145b, mmu-miR-146a-3p, mmu-miR-146a-5p, mmu-miR-146b-5p, mmu-miR-148a-3p, mmu-miR-148b-3p, mmu-miR-149-5p, mmu-miR-150-5p, mmu-miR-151-3p, mmu-miR-151-5p, mmu-miR-152-3p, mmu-miR-153-3p, mmu-miR-154-5p, mmu-miR-155-3p, mmu-miR-155-5p, mmu-miR-15a-5p, mmu-miR-15b-5p,
mmu-miR-16-5p, mmu-miR-17-3p, mmu-miR-17-5p, mmu-miR-181a-5p, mmu-miR-181b-5p, mmu-miR-181c-3p, mmu-miR-181c-5p, mmu-miR-181d-5p, mmu-miR-182-3p, mmu-miR-182-5p, mmu-miR-183-5p, mmu-miR-1839-3p, mmu-miR-1839-5p, mmu-miR-184-3p, mmu-miR-1843a-3p, mmu-miR-1843a-5p, mmu-miR-1843b-3p, mmu-miR-1843b-5p, mmu-miR-185-5p, mmu-miR-186-5p, mmu-miR-188-3p, mmu-miR-188-5p, mmu-miR-1892, mmu-miR-1894-3p, mmu-miR-1894-5p,
mmu-miR-1895, mmu-miR-1896, mmu-miR-1897-3p, mmu-miR-1897-5p, mmu-miR-1898, mmu-miR-18a-5p, mmu-miR-18b-5p, mmu-miR-1902, mmu-miR-1903, mmu-miR-1904, mmu-miR-1905, mmu-miR-1906, mmu-miR-1907, mmu-miR-190a-5p, mmu-miR-191-5p, mmu-miR-1912-3p, mmu-miR-192-5p, mmu-miR-1927, mmu-miR-1928, mmu-miR-1929-5p, mmu-miR-1930-5p, mmu-miR-1931, mmu-miR-1932, mmu-miR-1933-3p, mmu-miR-1933-5p,
mmu-miR-1934-5p, mmu-miR-1936, mmu-miR-1938, mmu-miR-193a-3p, mmu-miR-193b-3p, mmu-miR-194-5p, mmu-miR-1941-3p, mmu-miR-1941-5p, mmu-miR-1942, mmu-miR-1943-5p, mmu-miR-1946a, mmu-miR-1946b, mmu-miR-1948-3p, mmu-miR-1949, mmu-miR-1950, mmu-miR-1951, mmu-miR-1952, mmu-miR-1953, mmu-miR-1954, mmu-miR-1955-3p, mmu-miR-1955-5p, mmu-miR-1956, mmu-miR-1958, mmu-miR-195a-5p, mmu-miR-1960,
mmu-miR-1961, mmu-miR-1962, mmu-miR-1964-5p, mmu-miR-1967, mmu-miR-1968-5p, mmu-miR-1969, mmu-miR-196a-5p, mmu-miR-196b-5p, mmu-miR-1970, mmu-miR-1971, mmu-miR-1981-5p, mmu-miR-1983, mmu-miR-199a-3p, mmu-miR-199a-5p, mmu-miR-199b-3p, mmu-miR-19a-3p, mmu-miR-19b-3p, mmu-miR-1a-3p, mmu-miR-1b-3p, mmu-miR-1b-5p, mmu-miR-200a-3p, mmu-miR-200b-3p, mmu-miR-200c-3p, mmu-miR-200c-5p, mmu-miR-201-5p,
mmu-miR-202-3p, mmu-miR-202-5p, mmu-miR-203-3p, mmu-miR-203-5p, mmu-miR-204-5p, mmu-miR-205-5p, mmu-miR-206-3p, mmu-miR-207, mmu-miR-208a-3p, mmu-miR-208a-5p, mmu-miR-208b-3p, mmu-miR-20a-5p, mmu-miR-20b-5p, mmu-miR-210-3p, mmu-miR-210-5p, mmu-miR-211-5p, mmu-miR-212-3p, mmu-miR-212-5p, mmu-miR-2136, mmu-miR-2139, mmu-miR-214-3p, mmu-miR-215-5p, mmu-miR-216a-5p, mmu-miR-216b-5p, mmu-miR-216c-5p,
mmu-miR-217-5p, mmu-miR-218-5p, mmu-miR-2183, mmu-miR-219a-5p, mmu-miR-21a-3p, mmu-miR-21a-5p, mmu-miR-22-3p, mmu-miR-22-5p, mmu-miR-221-3p, mmu-miR-222-3p, mmu-miR-223-3p, mmu-miR-224-5p, mmu-miR-23a-3p, mmu-miR-23a-5p, mmu-miR-23b-3p, mmu-miR-23b-5p, mmu-miR-24-2-5p, mmu-miR-24-3p, mmu-miR-25-3p, mmu-miR-26a-5p, mmu-miR-26b-5p, mmu-miR-27a-3p, mmu-miR-27a-5p, mmu-miR-27b-3p, mmu-miR-2861,
mmu-miR-28a-5p, mmu-miR-28b, mmu-miR-28c, mmu-miR-290a-3p, mmu-miR-290a-5p, mmu-miR-290b-5p, mmu-miR-291a-3p, mmu-miR-291a-5p, mmu-miR-291b-3p, mmu-miR-291b-5p, mmu-miR-292a-3p, mmu-miR-292a-5p, mmu-miR-294-3p, mmu-miR-294-5p, mmu-miR-295-3p, mmu-miR-295-5p, mmu-miR-296-3p, mmu-miR-296-5p, mmu-miR-297a-5p, mmu-miR-297b-3p, mmu-miR-297b-5p, mmu-miR-297c-3p, mmu-miR-297c-5p, mmu-miR-298-5p, mmu-miR-299a-3p,
mmu-miR-29a-3p, mmu-miR-29a-5p, mmu-miR-29b-1-5p, mmu-miR-29b-2-5p, mmu-miR-29b-3p, mmu-miR-29c-3p, mmu-miR-300-3p, mmu-miR-301a-3p, mmu-miR-301b-3p, mmu-miR-302a-3p, mmu-miR-302b-3p, mmu-miR-302c-3p, mmu-miR-302d-3p, mmu-miR-3057-3p, mmu-miR-3057-5p, mmu-miR-3058-5p, mmu-miR-3059-5p, mmu-miR-3060-3p, mmu-miR-3061-3p, mmu-miR-3062-5p, mmu-miR-3063-3p, mmu-miR-3064-3p, mmu-miR-3064-5p, mmu-miR-3065-5p, mmu-miR-3066-5p,
mmu-miR-3067-5p, mmu-miR-3068-5p, mmu-miR-3069-3p, mmu-miR-3069-5p, mmu-miR-3070-2-3p, mmu-miR-3070-3p, mmu-miR-3071-5p, mmu-miR-3072-3p, mmu-miR-3073a-3p, mmu-miR-3073a-5p, mmu-miR-3074-1-3p, mmu-miR-3074-2-3p, mmu-miR-3074-5p, mmu-miR-3075-5p, mmu-miR-3076-3p, mmu-miR-3076-5p, mmu-miR-3077-3p, mmu-miR-3078-5p, mmu-miR-3079-3p, mmu-miR-3079-5p, mmu-miR-3080-3p, mmu-miR-3081-3p, mmu-miR-3082-3p, mmu-miR-3082-5p, mmu-miR-3083-5p,
mmu-miR-3084-3p, mmu-miR-3085-3p, mmu-miR-3086-3p, mmu-miR-3086-5p, mmu-miR-3087-3p, mmu-miR-3088-3p, mmu-miR-3089-3p, mmu-miR-3089-5p, mmu-miR-3090-3p, mmu-miR-3090-5p, mmu-miR-3091-3p, mmu-miR-3092-3p, mmu-miR-3093-3p, mmu-miR-3093-5p, mmu-miR-3094-5p, mmu-miR-3095-3p, mmu-miR-3095-5p, mmu-miR-3097-3p, mmu-miR-3097-5p, mmu-miR-3098-3p, mmu-miR-3098-5p, mmu-miR-3099-3p, mmu-miR-30a-5p, mmu-miR-30b-3p, mmu-miR-30b-5p,
mmu-miR-30c-5p, mmu-miR-30d-5p, mmu-miR-30e-5p, mmu-miR-31-5p, mmu-miR-3100-3p, mmu-miR-3100-5p, mmu-miR-3101-5p, mmu-miR-3102-3p, mmu-miR-3102-5p, mmu-miR-3103-3p, mmu-miR-3104-3p, mmu-miR-3105-3p, mmu-miR-3105-5p, mmu-miR-3106-5p, mmu-miR-3108-5p, mmu-miR-3109-3p, mmu-miR-3110-3p, mmu-miR-3110-5p, mmu-miR-3112-5p, mmu-miR-3113-5p, mmu-miR-32-5p, mmu-miR-320-3p, mmu-miR-322-5p, mmu-miR-323-3p, mmu-miR-323-5p,
mmu-miR-324-3p, mmu-miR-324-5p, mmu-miR-325-3p, mmu-miR-326-3p, mmu-miR-326-5p, mmu-miR-327, mmu-miR-328-3p, mmu-miR-329-3p, mmu-miR-33-3p, mmu-miR-33-5p, mmu-miR-330-5p, mmu-miR-331-3p, mmu-miR-331-5p, mmu-miR-335-3p, mmu-miR-335-5p, mmu-miR-337-3p, mmu-miR-338-3p, mmu-miR-338-5p, mmu-miR-339-3p, mmu-miR-339-5p, mmu-miR-340-3p, mmu-miR-340-5p, mmu-miR-342-3p, mmu-miR-342-5p, mmu-miR-343,
mmu-miR-344-3p, mmu-miR-344b-3p, mmu-miR-344c-3p, mmu-miR-344d-3p, mmu-miR-344e-3p, mmu-miR-344f-3p, mmu-miR-344f-5p, mmu-miR-344g-3p, mmu-miR-344g-5p, mmu-miR-345-3p, mmu-miR-345-5p, mmu-miR-346-3p, mmu-miR-346-5p, mmu-miR-3470a, mmu-miR-3470b, mmu-miR-3471, mmu-miR-3472, mmu-miR-3473a, mmu-miR-3473b, mmu-miR-3473c, mmu-miR-3473d, mmu-miR-3474, mmu-miR-3475-3p, mmu-miR-34a-3p, mmu-miR-34a-5p,
mmu-miR-34b-3p, mmu-miR-34b-5p, mmu-miR-34c-5p, mmu-miR-350-3p, mmu-miR-351-5p, mmu-miR-3572-3p, mmu-miR-361-5p, mmu-miR-3618-3p, mmu-miR-362-3p, mmu-miR-362-5p, mmu-miR-363-3p, mmu-miR-363-5p, mmu-miR-365-3p, mmu-miR-367-3p, mmu-miR-369-3p, mmu-miR-370-3p, mmu-miR-374b-5p, mmu-miR-374c-5p, mmu-miR-375-3p, mmu-miR-376a-3p, mmu-miR-376b-3p, mmu-miR-376c-3p, mmu-miR-377-3p, mmu-miR-378a-3p, mmu-miR-378b,
mmu-miR-379-5p, mmu-miR-380-3p, mmu-miR-380-5p, mmu-miR-381-3p, mmu-miR-382-5p, mmu-miR-383-5p, mmu-miR-384-3p, mmu-miR-384-5p, mmu-miR-3960, mmu-miR-3961, mmu-miR-3962, mmu-miR-3963, mmu-miR-3964, mmu-miR-3965, mmu-miR-3966, mmu-miR-3967, mmu-miR-3968, mmu-miR-3969, mmu-miR-3970, mmu-miR-3971, mmu-miR-409-3p, mmu-miR-409-5p, mmu-miR-410-3p, mmu-miR-410-5p, mmu-miR-411-3p,
mmu-miR-411-5p, mmu-miR-412-3p, mmu-miR-421-3p, mmu-miR-421-5p, mmu-miR-425-5p, mmu-miR-429-3p, mmu-miR-431-5p, mmu-miR-432, mmu-miR-433-3p, mmu-miR-434-3p, mmu-miR-448-3p, mmu-miR-448-5p, mmu-miR-449a-3p, mmu-miR-449a-5p, mmu-miR-449b, mmu-miR-449c-5p, mmu-miR-450a-5p, mmu-miR-450b-3p, mmu-miR-450b-5p, mmu-miR-451a, mmu-miR-452-3p, mmu-miR-452-5p, mmu-miR-453, mmu-miR-455-3p, mmu-miR-455-5p,
mmu-miR-463-3p, mmu-miR-465a-3p, mmu-miR-465a-5p, mmu-miR-465b-3p, mmu-miR-465b-5p, mmu-miR-465c-3p, mmu-miR-465c-5p, mmu-miR-466a-3p, mmu-miR-466a-5p, mmu-miR-466b-3p, mmu-miR-466b-5p, mmu-miR-466c-3p, mmu-miR-466c-5p, mmu-miR-466d-3p, mmu-miR-466d-5p, mmu-miR-466e-3p, mmu-miR-466e-5p, mmu-miR-466f, mmu-miR-466f-3p, mmu-miR-466f-5p, mmu-miR-466g, mmu-miR-466h-3p, mmu-miR-466h-5p, mmu-miR-466i-3p, mmu-miR-466i-5p,
mmu-miR-466j, mmu-miR-466k, mmu-miR-466l-3p, mmu-miR-466l-5p, mmu-miR-466m-3p, mmu-miR-466m-5p, mmu-miR-466n-3p, mmu-miR-466n-5p, mmu-miR-466o-3p, mmu-miR-466o-5p, mmu-miR-466p-3p, mmu-miR-466p-5p, mmu-miR-466q, mmu-miR-467a-5p, mmu-miR-467b-3p, mmu-miR-467b-5p, mmu-miR-467c-3p, mmu-miR-467c-5p, mmu-miR-467d-3p, mmu-miR-467d-5p, mmu-miR-467e-3p, mmu-miR-467e-5p, mmu-miR-467f, mmu-miR-467g, mmu-miR-467h,
mmu-miR-468-3p, mmu-miR-470-5p, mmu-miR-471-3p, mmu-miR-471-5p, mmu-miR-483-5p, mmu-miR-484, mmu-miR-485-5p, mmu-miR-486a-3p, mmu-miR-486a-5p, mmu-miR-486b-3p, mmu-miR-486b-5p, mmu-miR-487b-3p, mmu-miR-488-3p, mmu-miR-489-3p, mmu-miR-490-3p, mmu-miR-490-5p, mmu-miR-491-5p, mmu-miR-493-3p, mmu-miR-494-3p, mmu-miR-495-3p, mmu-miR-496a-3p, mmu-miR-497a-5p, mmu-miR-497b, mmu-miR-499-5p, mmu-miR-500-3p,
mmu-miR-501-3p, mmu-miR-501-5p, mmu-miR-503-5p, mmu-miR-504-5p, mmu-miR-5046, mmu-miR-505-3p, mmu-miR-505-5p, mmu-miR-509-5p, mmu-miR-5098, mmu-miR-5099, mmu-miR-5100, mmu-miR-5101, mmu-miR-5104, mmu-miR-5106, mmu-miR-5107-5p, mmu-miR-5108, mmu-miR-511-3p, mmu-miR-511-5p, mmu-miR-5110, mmu-miR-5112, mmu-miR-5113, mmu-miR-5114, mmu-miR-5116, mmu-miR-5118, mmu-miR-5119,
mmu-miR-5120, mmu-miR-5121, mmu-miR-5122, mmu-miR-5123, mmu-miR-5124a, mmu-miR-5125, mmu-miR-5126, mmu-miR-5127, mmu-miR-5128, mmu-miR-5129-5p, mmu-miR-5130, mmu-miR-5132-5p, mmu-miR-5133, mmu-miR-5134-5p, mmu-miR-5135, mmu-miR-5136, mmu-miR-532-3p, mmu-miR-532-5p, mmu-miR-539-3p, mmu-miR-539-5p, mmu-miR-540-3p, mmu-miR-541-5p, mmu-miR-542-3p, mmu-miR-542-5p, mmu-miR-543-3p,
mmu-miR-544-3p, mmu-miR-544-5p, mmu-miR-546, mmu-miR-547-3p, mmu-miR-5626-3p, mmu-miR-5627-3p, mmu-miR-5627-5p, mmu-miR-568, mmu-miR-574-5p, mmu-miR-582-3p, mmu-miR-582-5p, mmu-miR-590-3p, mmu-miR-590-5p, mmu-miR-592-5p, mmu-miR-598-3p, mmu-miR-599, mmu-miR-615-5p, mmu-miR-6365, mmu-miR-6393, mmu-miR-653-5p, mmu-miR-654-3p, mmu-miR-654-5p, mmu-miR-664-3p, mmu-miR-665-3p, mmu-miR-666-3p,
mmu-miR-667-3p, mmu-miR-668-3p, mmu-miR-669a-3-3p, mmu-miR-669a-3p, mmu-miR-669a-5p, mmu-miR-669b-5p, mmu-miR-669c-3p, mmu-miR-669c-5p, mmu-miR-669d-5p, mmu-miR-669e-5p, mmu-miR-669f-3p, mmu-miR-669f-5p, mmu-miR-669g, mmu-miR-669h-3p, mmu-miR-669h-5p, mmu-miR-669i, mmu-miR-669j, mmu-miR-669k-3p, mmu-miR-669l-5p, mmu-miR-669m-3p, mmu-miR-669m-5p, mmu-miR-669n, mmu-miR-669o-3p, mmu-miR-669o-5p, mmu-miR-669p-5p,
mmu-miR-670-5p, mmu-miR-671-3p, mmu-miR-6715-3p, mmu-miR-672-3p, mmu-miR-672-5p, mmu-miR-673-3p, mmu-miR-673-5p, mmu-miR-674-5p, mmu-miR-675-3p, mmu-miR-676-3p, mmu-miR-677-5p, mmu-miR-679-3p, mmu-miR-679-5p, mmu-miR-680, mmu-miR-681, mmu-miR-682, mmu-miR-683, mmu-miR-684, mmu-miR-686, mmu-miR-687, mmu-miR-690, mmu-miR-6901-3p, mmu-miR-6902-3p, mmu-miR-6908-3p, mmu-miR-691,
mmu-miR-692, mmu-miR-6927-3p, mmu-miR-693-3p, mmu-miR-693-5p, mmu-miR-694, mmu-miR-6940-3p, mmu-miR-6945-3p, mmu-miR-695, mmu-miR-6951-3p, mmu-miR-6951-5p, mmu-miR-6953-5p, mmu-miR-6954-5p, mmu-miR-6955-3p, mmu-miR-696, mmu-miR-697, mmu-miR-6973a-3p, mmu-miR-6974-3p, mmu-miR-698-3p, mmu-miR-6996-5p, mmu-miR-6997-3p, mmu-miR-6998-3p, mmu-miR-700-3p, mmu-miR-7008-3p, mmu-miR-7013-3p, mmu-miR-7017-5p,
mmu-miR-7018-3p, mmu-miR-7018-5p, mmu-miR-702-3p, mmu-miR-7023-3p, mmu-miR-7025-5p, mmu-miR-7026-3p, mmu-miR-7026-5p, mmu-miR-703, mmu-miR-7035-3p, mmu-miR-704, mmu-miR-7042-3p, mmu-miR-7042-5p, mmu-miR-705, mmu-miR-706, mmu-miR-7068-3p, mmu-miR-707, mmu-miR-7073-3p, mmu-miR-7078-3p, mmu-miR-708-5p, mmu-miR-709, mmu-miR-710, mmu-miR-7116-3p, mmu-miR-712-5p, mmu-miR-713, mmu-miR-714,
mmu-miR-717, mmu-miR-721, mmu-miR-7217-5p, mmu-miR-7220-5p, mmu-miR-7229-3p, mmu-miR-7233-3p, mmu-miR-741-3p, mmu-miR-742-3p, mmu-miR-743a-3p, mmu-miR-743b-3p, mmu-miR-743b-5p, mmu-miR-744-5p, mmu-miR-758-3p, mmu-miR-759, mmu-miR-760-3p, mmu-miR-760-5p, mmu-miR-761, mmu-miR-762, mmu-miR-763, mmu-miR-764-3p, mmu-miR-764-5p, mmu-miR-7648-5p, mmu-miR-7650-3p, mmu-miR-767, mmu-miR-7685-5p,
mmu-miR-770-3p, mmu-miR-7a-1-3p, mmu-miR-7a-2-3p, mmu-miR-7a-5p, mmu-miR-7b-5p, mmu-miR-802-5p, mmu-miR-804, mmu-miR-8111, mmu-miR-871-5p, mmu-miR-872-5p, mmu-miR-873a-5p, mmu-miR-874-3p, mmu-miR-875-3p, mmu-miR-875-5p, mmu-miR-876-3p, mmu-miR-876-5p, mmu-miR-877-3p, mmu-miR-877-5p, mmu-miR-878-5p, mmu-miR-879-5p, mmu-miR-880-5p, mmu-miR-881-3p, mmu-miR-882, mmu-miR-883a-3p, mmu-miR-883a-5p,
mmu-miR-883b-3p, mmu-miR-883b-5p, mmu-miR-9-5p, mmu-miR-92a-2-5p, mmu-miR-92a-3p, mmu-miR-92b-3p, mmu-miR-93-5p, mmu-miR-96-3p, mmu-miR-96-5p, mmu-miR-98-5p, mmu-miR-99a-5p, mmu-miR-99b-5p
